Organism: Danio rerio
Source: Gene Ontology annotations
Aspect: biological process
Evidence codes: IMP mutant phenotype

Genes annotated directly (1):
- atg4da (autophagy related 4D, cysteine peptidase a): acts upstream of or within, IMP PMID:25875846

GO term: cerebellar neuron development
The process whose specific outcome is the progression of a cerebellar neuron over time, from initial commitment of the cell to a specific fate, to the fully functional differentiated cell.
Identifier: GO:0098749
Parent terms: is a central nervous system neuron development; part of cerebellum development
